# Optic atrophy 1

Organism: Homo sapiens
Source: Enrichr library Rare Diseases GeneRIF ARCHS4 Predictions
Set type: genes associated with a disease
Resource: https://www.ncbi.nlm.nih.gov/gene/about-generif

Genes (200):
GNL1, LYNX1, GBF1, KLC2, DIRAS1, MTSS2, BTBD1, B4GALT2, MAP4, VCP, DLST, CEP170B, HDGF, TRIP10, LDHD, PSMD2, NOP9, ASPNAT, CLTC, SENP3, RAD23B, FKBP4, VDAC1, ATP1A1, KIF1A,
ICMT, NCDN, DYNC1H1, BLTP2, CORO6, ALDOA, MAPRE3, SURF4, HCN2, MLEC, PDE4DIP, PKM, KIF13A, ATN1, CNOT12, ATP2A2, ZC3H7B, MEGF8, SMG5, ILRUN, PLEKHM2, SAMD4A, AFG3L2, RANGAP1, SPTBN4,
DVL1, TMEM63B, MAPKAP1, LRPPRC, NDRG2, ZFYVE9, HHATL, HDLBP, ABCA2, CTNNA1, CLUH, ANKRD52, SYNPO, CALM3, DAB2IP, GIPC1, PEX5, DNAJC5, KCTD2, IPO13, GTF3C1, GANAB, ADGRB2, LSS, GPD1L,
MPRIP, ZBTB47, CARM1, LRRC59, GOT1, WI2-1896O14.1, DAPK3, DNAJB2, CKMT2, IPO7, GNB1, MTCH1, CANX, AARS1, NFE2L1, TJP2, NDST1, SUPT6H, ECPAS, DUSP3, STIP1, BCL2L2, CLTB, AGAP3, CLPTM1,
LONP1, AP3D1, ETF1, AKT1S1, TMEM184B, KIF1C, TEF, INPP5A, GOT2, PPFIA3, PSMD3, OGDH, NCKAP1, SCAF1, DAG1, GPRC5B, EIF4G1, NACC2, ARHGEF11, PFKP, SEC61A1, SLC25A23, CTIF, EIF3B, SQSTM1,
ATXN7L3, BPNT2, SLC4A2, CDC42BPB, UBE3C, SNTA1, RNF187, PFKM, SLC41A1, MFN2, PPP2R2C, ADORA1, CENPB, BCAR1, MYBBP1A, CDK16, PACSIN3, DCAF6, LMNB2, PRKACA, DDB1, PVR, ADIPOR2, CCDC47, NOMO2,
PKD1, TSPAN9, ARF3, FAM168B, TRAP1, PTPA, SLC39A7, NCS1, ESRRA, EEF1A2, PTPN11, TOM1L2, SLC27A4, HSPB8, MYO1C, AP2M1, GCN1, LARP1, ZDHHC5, PRRC2A, SORT1, GPR107, ADAM11, BSG, YWHAG,
DLG4, HUWE1, HK1, NOMO1, NACC1, SCN1B, SHISA4, FBXL19, PRPF19, PIP5K1C, COBL, PGM1, SPTAN1, AP1S1, ARHGAP35, DYNLL2, TAOK2, ACO2, SREBF2, AP2B1, TNPO2, NPTN, PES1, EIF4H, USP5
